# immune response

Organism: Bos taurus
Source: Gene Ontology annotations
Aspect: biological process
Further genes annotated only to more specific terms: 460
Evidence codes: IBA biological aspect of ancestor; IEA electronic annotation; ISS sequence or structural similarity

Any immune system process that functions in the calibrated response of an organism to a potential internal or invasive threat.

Genes annotated directly (3):
- CX3CR1 (C-X3-C motif chemokine receptor 1): involved in, ISS; IBA; IEA
- FTH1 (ferritin heavy chain 1): involved in, ISS
- NRROS (negative regulator of reactive oxygen species): involved in, ISS

Genes annotated directly: involved in, IEA; IBA (23):
- BoLA (major histocompatibility complex, class I, A)
- CCR5 (C-C motif chemokine receptor 5)
- CCR6 (C-C motif chemokine receptor 6)
- CCR7 (C-C motif chemokine receptor 7)
- CCR8 (C-C motif chemokine receptor 8)
- CXCR5 (C-X-C motif chemokine receptor 5)
- E1BI37
- EDA (ectodysplasin A)
- F1MPZ4
- IL10 (interleukin 10)
- IL18 (interleukin 18)
- IL1A (interleukin 1 alpha)
- IL1B (interleukin 1 beta)
- IL1RN (interleukin 1 receptor antagonist)
- IL36G (interleukin 36 gamma)
- IL36RN (interleukin 36 receptor antagonist)
- IL37 (interleukin 37)
- LAX1 (lymphocyte transmembrane adaptor 1)
- LOC529196 (C-C chemokine receptor type 1-like)
- LTA (lymphotoxin alpha)
- P13752
- P13753
- TNF (tumor necrosis factor)

Genes annotated directly: involved in, IBA (85):
A0A3Q1LGF2, A0A3Q1LI44, A0A3Q1LNF2, A0A3Q1LP51, A0A3Q1LSF0, A0A3Q1LUE9, A0A3Q1LWZ1, A0A3Q1LXG6, A0A3Q1LZ90, A0A3Q1M1B0, A0A3Q1M968, A0A3Q1MBT3, A0A3Q1MEG9, A0A3Q1MHM9, A0A3Q1MIN7, A0A3Q1MQ28, A0A3Q1MS75, A0A3Q1MT21, A0A3Q1MT50, A0A3Q1MU51, A0A3Q1MWF5, A0A3Q1N0L1, A0A3Q1N406, A0A3Q1N7F5, A0A3Q1NBF5,
A0A3Q1NCW4, A0A3Q1NKQ0, ACKR2, ACKR4, ASGR2, AZGP1, CCR3, CCRL2, CD1A, CD1B5, CD1D, CD1E, CD207, CD80, CLEC10A, CLEC4F, CLEC4G, CXCR1, CXCR3, CXCR4, F1MH40, FCER2, FCRL1, FCRL3, FCRL5,
FCRLA, G3MZE0, G3N134, G3X693, G3X7I5, G5E5H2, G5E5V1, G5E604, G5E6I6, IFI44, IFI44L, IFI47, IL19, IL20, IL26, LAT, LOC112443864, LOC512672, LOC522128, LY9, MAP3K7, MARCHF8, MILR1, MR1, PDCD1LG2,
PECAM1, PGLYRP1, PGLYRP2, PGLYRP4, SLAMF6, SLAMF7, SLAMF8, SLAMF9, VPREB1, XCR1

Genes annotated directly: involved in, IEA (174):
A0A3Q1LPD3 A0A3Q1LZB3 A0A3Q1MIH3 A0AAA9S2L4 A0AAA9SGW7 A0AAA9TZ89 A0AAF6YUG4 A0ABI0NN38 AIRE B2M BLOC1S6 BMP6 BOLA-DMA BOLA-DMB BOLA-DOA BOLA-DOB BOLA-DQA2 BOLA-DQB BOLA-DQB1 BOLA-DRA BOLA-DRB2 BOLA-DRB3 BOLA-DYA BOLA-DYB C3
C5 C6 C7 C8A C8B C9 CCL1 CCL11 CCL14 CCL16 CCL17 CCL19 CCL2 CCL20 CCL21 CCL22 CCL24 CCL25 CCL26 CCL27 CCL28 CCL3 CCL4 CCL5 CCL8
CCR1 CCR10 CCR2 CCR4 CCR9 CD274 CD28 CD4 CD40LG CD70 CD74 CEBPG CHADL CLEC4E COLEC12 CRIP1 CSF2 CSF3 CTLA4 CX3CL1 CXCL10 CXCL11 CXCL12 CXCL13 CXCL14
CXCL2 CXCL3 CXCL5 CXCL8 CXCL9 DSB ENDOU ENPP1 ENPP2 FAS FASLG G3X886 GRO1 ICAM1 ICAM3 IFNB1 IFNB2 IFNB3 IFNG IKBKE IL12A IL13 IL15 IL18R1 IL2
IL21 IL23A IL2RA IL3 IL36A IL36B IL38 IL4 IL5 IL6 IL7 IL9 IRAK1BP1 IRF8 LIF LOC100141258 LOC100297044 LOC100848815 LOC112441471 LOC112447878 LOC504773 LOC508666 LOC525550 LOC616364 LOC617374
LOC781977 LOC781990 LOC783660 LOC784525 LTB LTBR LY86 LYST MAP3K14 NFIL3 OSM P80343 PF4 PPBP PRG4 PTGER4 PTX3 RAG1 SECTM1 SECTM1A SERPINB9 SMAD3 TGFBR3 THBS1 TLR10
TLR2 TLR3 TLR4 TLR5 TLR6 TNFAIP1 TNFSF10 TNFSF11 TNFSF12 TNFSF13 TNFSF13B TNFSF14 TNFSF15 TNFSF18 TNFSF4 TNFSF8 TNFSF9 TRAF3IP2 TYROBP USP25 VTN WAS XCL1 XCL2

Identifier: GO:0006955
Parent terms: is a immune system process; is a response to stimulus
Child terms with annotated genes: adaptive immune response (114); organ or tissue specific immune response (24); cell activation involved in immune response (112); immune response in gut-associated lymphoid tissue (2); immune response to tumor cell (3); inflammatory response to antigenic stimulus (9); humoral immune response (142); type 2 immune response (5); innate immune response (348); immunological memory process (2)
